# Prune Belly Syndrome

Organism: Homo sapiens
Source: Enrichr library DisGeNET
Set type: genes associated with a disease
Resource: https://www.disgenet.org

Genes (19):
- IFNA13 (interferon alpha 13)
- DGCR2 (DiGeorge syndrome critical region gene 2)
- C20orf181 (chromosome 20 putative open reading frame 181)
- IGF1 (insulin like growth factor 1)
- SYP (synaptophysin)
- HLA-B (major histocompatibility complex, class I, B)
- CHRM3 (cholinergic receptor muscarinic 3)
- SFTPD (surfactant protein D)
- HIF1A (hypoxia inducible factor 1 subunit alpha)
- SERPINE1 (serpin family E member 1)
- EDIL3 (EGF like and discoidin domains 3)
- MYH11 (myosin heavy chain 11)
- CXCR4 (C-X-C motif chemokine receptor 4)
- ITGAX (integrin subunit alpha X)
- TSPO (translocator protein)
- SLC3A2 (solute carrier family 3 member 2)
- IL4 (interleukin 4)
- IFNG (interferon gamma)
- ITGAM (integrin subunit alpha M)
